# SIK

Organism: Homo sapiens
Source: Harmonizome dataset Kinase Library Serine Threonine Kinome Atlas
Set type: kinase
Association: substrate-kinase associations from high-thorughput phosphoproteomics data
Measurement: protein phosphorylation by PSPA

salt-inducible kinase 1.  (NCBI Entrez Gene Database, 150094)

Genes (100):
- FAM199X (family with sequence similarity 199, X-linked)
- TRPV1 (transient receptor potential cation channel subfamily V member 1)
- EP300 (EP300 lysine acetyltransferase)
- YLPM1 (YLP motif containing 1)
- ARHGAP30 (Rho GTPase activating protein 30)
- TTN (titin)
- TIAM1 (TIAM Rac1 associated GEF 1)
- PDZD2 (PDZ domain containing 2)
- NCF1 (neutrophil cytosolic factor 1)
- ZDHHC5 (zDHHC palmitoyltransferase 5)
- ZDHHC8 (zDHHC palmitoyltransferase 8)
- BSN (bassoon presynaptic cytomatrix protein)
- TLK1 (tousled like kinase 1)
- EIF4G3 (eukaryotic translation initiation factor 4 gamma 3)
- DEF6 (DEF6 guanine nucleotide exchange factor)
- MAP3K7 (mitogen-activated protein kinase kinase kinase 7)
- NET1 (neuroepithelial cell transforming 1)
- SENP7 (SUMO specific peptidase 7)
- CDK5R1 (cyclin dependent kinase 5 regulatory subunit 1)
- MB21D2 (Mab-21 domain containing 2)
- PIKFYVE (phosphoinositide kinase, FYVE-type zinc finger containing)
- KIF27 (kinesin family member 27)
- KIF23 (kinesin family member 23)
- PFDN4 (prefoldin subunit 4)
- RPTOR (regulatory associated protein of MTOR complex 1)
- EPS8L1 (EPS8 signaling adaptor L1)
- PRR14 (proline rich 14)
- MTFR1L (mitochondrial fission regulator 1 like)
- SELENON (selenoprotein N)
- KIAA1614 (KIAA1614)
- SLC18B1 (solute carrier family 18 member B1)
- MYO18A (myosin XVIIIA)
- DOK3 (docking protein 3)
- ZNF609 (zinc finger protein 609)
- PIP5K1A (phosphatidylinositol-4-phosphate 5-kinase type 1 alpha)
- PIM3 (Pim-3 proto-oncogene, serine/threonine kinase)
- CFTR (CF transmembrane conductance regulator)
- NAV1 (neuron navigator 1)
- RABEP1 (rabaptin, RAB GTPase binding effector protein 1)
- KMT2D (lysine methyltransferase 2D)
- SOX6 (SRY-box transcription factor 6)
- SOX5 (SRY-box transcription factor 5)
- CRTC2 (CREB regulated transcription coactivator 2)
- LURAP1 (leucine rich adaptor protein 1)
- LRFN1 (leucine rich repeat and fibronectin type III domain containing 1)
- RAB11FIP1 (RAB11 family interacting protein 1)
- PAK6 (p21 (RAC1) activated kinase 6)
- SP140 (SP140 nuclear body protein)
- CERT1 (ceramide transporter 1)
- SPTAN1 (spectrin alpha, non-erythrocytic 1)
- NCOA6 (nuclear receptor coactivator 6)
- RIMS1 (regulating synaptic membrane exocytosis 1)
- RIMS2 (regulating synaptic membrane exocytosis 2)
- RIMS3 (regulating synaptic membrane exocytosis 3)
- PRKD1 (protein kinase D1)
- PRKD3 (protein kinase D3)
- JAKMIP1 (janus kinase and microtubule interacting protein 1)
- SYNE2 (spectrin repeat containing nuclear envelope protein 2)
- FLNA (filamin A)
- RARG (retinoic acid receptor gamma)
- NUP98 (nucleoporin 98 and 96 precursor)
- PRM2 (protamine 2)
- RPL3 (ribosomal protein L3)
- ATAD2 (ATPase family AAA domain containing 2)
- KLC2 (kinesin light chain 2)
- KLC3 (kinesin light chain 3)
- KLC4 (kinesin light chain 4)
- FAM91A1 (family with sequence similarity 91 member A1)
- UVSSA (UV stimulated scaffold protein A)
- MTUS1 (microtubule associated scaffold protein 1)
- FAM219A (family with sequence similarity 219 member A)
- KCNN3 (potassium calcium-activated channel subfamily N member 3)
- PREP (prolyl endopeptidase)
- TDP1 (tyrosyl-DNA phosphodiesterase 1)
- APC (APC regulator of Wnt signaling pathway)
- CUX1 (cut like homeobox 1)
- PRXL2B (peroxiredoxin like 2B)
- PIK3R1 (phosphoinositide-3-kinase regulatory subunit 1)
- PLEKHH2 (pleckstrin homology, MyTH4 and FERM domain containing H2)
- PTPN7 (protein tyrosine phosphatase non-receptor type 7)
- PTPN5 (protein tyrosine phosphatase non-receptor type 5)
- UBR5 (ubiquitin protein ligase E3 component n-recognin 5)
- PPP1R12A (protein phosphatase 1 regulatory subunit 12A)
- SCLT1 (sodium channel and clathrin linker 1)
- GPR174 (G protein-coupled receptor 174)
- DMWD (DM1 locus, WD repeat containing)
- EPN2 (epsin 2)
- HECW2 (HECT, C2 and WW domain containing E3 ubiquitin protein ligase 2)
- SF1 (splicing factor 1)
- ENDOG (endonuclease G)
- TMCC3 (transmembrane and coiled-coil domain family 3)
- NEK3 (NIMA related kinase 3)
- CCDC88B (coiled-coil and HOOK domain protein 88B)
- PLA2G4C (phospholipase A2 group IVC)
- ARFGEF1 (ARF guanine nucleotide exchange factor 1)
- FOXO1 (forkhead box O1)
- RELCH (RAB11 binding and LisH domain, coiled-coil and HEAT repeat containing)
- KANK1 (KN motif and ankyrin repeat domains 1)
- SLC24A2 (solute carrier family 24 member 2)
- SMTN (smoothelin)
